Organism: Homo sapiens
Source: Probes & Drugs

Targets (6):
- ALOX15 (arachidonate 15-lipoxygenase): biochemical pActivity 4.7
- AMPC: biochemical pActivity 5.95
- FTL (ferritin light chain): biochemical pActivity 4.6
- GAA (alpha glucosidase): biochemical pActivity 4.85
- LMNA (lamin A/C): biochemical pActivity 4.7
- MAPT (microtubule associated protein tau): biochemical pActivity 4.95

Compound: WAY-340772
